Organism: Homo sapiens
Source: Gene Ontology annotations
Aspect: biological process
Evidence codes: IDA direct assay; IEA electronic annotation

Genes annotated directly (3):
- PADI4 (peptidyl arginine deiminase 4): involved in, IDA PMID:19153223; IDA PMID:32170015; IEA
- ELANE (elastase, neutrophil expressed): involved in, IDA PMID:20974816
- DYRK1A (dual specificity tyrosine phosphorylation regulated kinase 1A): involved in, IDA PMID:24820035

Further genes annotated to more specific terms (7):
DNMT3L, ERI1, ERI2, ERI3, KMT2A, PHF2, PHF8

GO term: negative regulation of heterochromatin formation
Any process that stops, prevents, or reduces the frequency, rate or extent of heterochromatin formation.
Identifier: GO:0031452
Synonyms: chromatin decompaction; chromatin decondensation; down regulation of heterochromatin formation; down-regulation of heterochromatin formation; downregulation of heterochromatin formation; negative regulation of heterochromatin assembly
Parent terms: is a positive regulation of gene expression; is a regulation of heterochromatin formation; is a negative regulation of heterochromatin organization
Regulates: negatively regulates heterochromatin formation
Child terms with annotated genes: negative regulation of regulatory ncRNA-mediated heterochromatin formation (3); negative regulation of rDNA heterochromatin formation (2); negative regulation of DNA methylation-dependent heterochromatin formation (2)
